Organism: Homo sapiens
Source: Enrichr library Rummagene kinases
Set type: gene sets mined from supplementary tables of open-access papers
Resource: https://rummagene.com/

Genes (23):
- ADGRV1 (adhesion G protein-coupled receptor V1)
- ARHGEF12 (Rho guanine nucleotide exchange factor 12)
- ARID1B (AT-rich interaction domain 1B)
- CASP8 (caspase 8)
- EP300 (EP300 lysine acetyltransferase)
- ERBB3 (erb-b2 receptor tyrosine kinase 3)
- ERBB4 (erb-b2 receptor tyrosine kinase 4)
- ETV1 (ETS variant transcription factor 1)
- FANCD2 (FA complementation group D2)
- GPC3 (glypican 3)
- KEAP1 (kelch like ECH associated protein 1)
- KNL1 (kinetochore scaffold 1)
- KRAS (KRas proto-oncogene, GTPase)
- LAMA1 (laminin subunit alpha 1)
- MSH2 (mutS homolog 2)
- MTOR (mechanistic target of rapamycin kinase)
- NOTCH1 (notch receptor 1)
- PAX3 (paired box 3)
- POLQ (DNA polymerase theta)
- RAF1 (Raf-1 proto-oncogene, serine/threonine kinase)
- RB1 (RB transcriptional corepressor 1)
- RHOA (ras homolog family member A)
- TRAF7 (TNF receptor associated factor 7)

Gene list: PMC5915060-oncotarget-09-18099-s004.docx-0-ERBB4 ERBB4
Study: PMC5915060
